# GOBP_POSITIVE_REGULATION_OF_PROTEIN_POLYUBIQUITINATION

Organism: Mus musculus
Source: MSigDB 2026.2.Mm, GO biological process

positive regulation of protein polyubiquitination

Members (23):
- Hamp (hepcidin antimicrobial peptide)
- Fbxo4 (F-box protein 4)
- Ddx3x (DEAD box helicase 3, X-linked)
- Nmi (N-myc (and STAT) interactor)
- Nod2 (nucleotide-binding oligomerization domain containing 2)
- Rnf40 (ring finger protein 40)
- Hamp2 (hepcidin antimicrobial peptide 2)
- Xiap (X-linked inhibitor of apoptosis)
- Gabarap (gamma-aminobutyric acid receptor associated protein)
- Prkn (parkin RBR E3 ubiquitin protein ligase)
- Cul3 (cullin 3)
- Marchf7 (membrane associated ring-CH-type finger 7)
- Ube2d1 (ubiquitin-conjugating enzyme E2D 1)
- Skp2 (S-phase kinase-associated protein 2)
- Ube2v1 (ubiquitin-conjugating enzyme E2 variant 1)
- Ptpn22 (protein tyrosine phosphatase, non-receptor type 22 (lymphoid))
- Birc3 (baculoviral IAP repeat-containing 3)
- Ube2n (ubiquitin-conjugating enzyme E2N)
- Kctd10 (potassium channel tetramerisation domain containing 10)
- Ube2v2 (ubiquitin-conjugating enzyme E2 variant 2)
- Birc2 (baculoviral IAP repeat-containing 2)
- Ripk2 (receptor (TNFRSF)-interacting serine-threonine kinase 2)
- Spsb4 (splA/ryanodine receptor domain and SOCS box containing 4)

Exact source: GO:1902916
